# Glia cells, Brain

Organism: Drosophila melanogaster
Source: singleCellBase
Tissue: Brain

Markers, PMID 31746739 (5):
- alrm (astrocytic leucine-rich repeat molecule)
- Eaat1 (Excitatory amino acid transporter 1)
- Gat (GABA transporter)
- Gs2 (Glutamine synthetase 2)
- wun2 (wunen-2)

Subtypes: Neuropil glia cells
Papers: Single cell transcriptome atlas of the Drosophila larval brain
